GOBP_EXCRETION
Mus musculus, MSigDB 2026.2.Mm, GO biological process

excretion

Exact source: GO:0007588

Members (42):
Ptger1, Edn1, Ptger2, Crhr2, Mdk, Umod, Ptger3, Chrnb2, Kcnma1, Abcg2, Scn11a, Cyp2j5, Stc1, Nherf1, Slc22a6, Drd2, Chrnb4, Chrna7, Gnas, Corin, Nr3c2, Atp6v0a4, Spx, Chrna3, Ghsr,
Cacna1c, Slc5a2, Cln3, Trpv1, Pth, Psap, Atp6v1b1, Pth1r, Lipa, Mfsd14a, Comt, Rhcg, Tacr1, Npsr1, Mllt6, Ednrb, Abcg3
